microRNA: hsa-miR-95-3p
Species: Homo sapiens
Database: DIANA-TarBase v9

Targets supported by HITS-CLIP (769):
GTF3C1, SIPA1L1, PCDHGC4, HPS3, XPO4, LARP4, AKIRIN2, PAN3, SPECC1L, HAT1, ABCF1, RAPGEF1, RNF146, SMG1, ESYT2, CA7, TMEM245, EPM2AIP1, CHL1, WWP2, TRPM7, SEMA6D, CAMK1D, PSME4, ANKMY2,
KLHL1, ARHGAP21, SYNCRIP, WSB1, ARHGAP12, E2F8, CADPS, HECTD1, GAPVD1, NCBP2AS2, PPP2R2C, SIX4, ZFC3H1, GTF2I, MRTFB, CSNK1A1, SESN2, KPNA5, MFAP3L, PLXDC2, CCP110, DNAH10, CYTH3, DNAJC27, MICAL3,
TUBA1A, TOP2B, BCL11B, PRKDC, RFX3, DCP2, AQR, COPB1, MAPK14, GMPPA, EIF2S2, ATAD2B, SLC35F1, DOCK9, ALAD, ATP1A1, TDRD7, ENSG00000256861, SHANK2, ZNF680, ENAH, SF1, HMGXB4, CDK6, CMTR2,
RTN3, LOC128071547, CSTF2, WASF2, EIF2B1, ROBO1, HNRNPH1, BCAS3, RNF213, KDM5A, PPP4R3A, PPTC7, DNAJA1, UBXN7, MYO6, MRPL42, IARS1, RNF138, FAM8A1, NUP107, UBR4, CCAR1, MAN2B1, AGAP1, ARHGAP29,
LATS1, RCN2, PTAR1, KIF5C, SPEN, NXPH1, RNF217, SCFD2, CMIP, EFNA5, SMARCA1, MAGI2, EIF4G1, PGAP1, UBQLN1, IK, LSG1, FEM1C, MYOM2, INTS15, SMAP2, PNLIP, NDRG4, TENT4A, VIM,
GOLGA5, BIRC6, MATR3, RALYL, NDRG2, BTG2, ZNF507, SERPINE2, TRAM1, PSMD12, DICER1, GOLGA4, SPTY2D1, CASTOR2, RBM14, PLEKHM3, PDZD2, VPS4B, SPRY1, ENPP2, TNC, FAM20B, KTN1, EP300, FER,
ZBED6, ATF7IP, PACRGL, PRRC1, SLC36A4, TRPS1, RANBP17, PEG10, KLHDC2, SYNPR, ENSG00000285130, CUL4B, ARG2, CSDE1, NRAP, STIM2, DYNC1LI2, NRCAM, CDC25B, TEX2, PRPF8, MAP2K4, RABGAP1, AP2A1, VMP1,
NOTCH2, DNM1L, TRIO, IVNS1ABP, DLAT, KLHL23, SESN3, STK11IP, ARPC2, ANKHD1, NKX6-1, RCOR3, SEC16A, EPHA4, STK3, ENSG00000289720, MRPS18B, CASD1, PSMD3, DDX20, ATP5F1B, PPP1R16B, ENSG00000269590, PITRM1, HERC2,
BCOR, CTDSPL2, ALDH6A1, PLRG1, ARF1, PDIA6, RASAL2, SAP30L, KCNJ8, ATF4, GDAP2, IPO8, CCT2, NCOA1, BLZF1, CREB3L2, PPP6R3, RB1CC1, GAS7, ANKRD52, YOD1, ATP2A2, CAB39, STRN3, FRRS1L,
CCT6A, NT5DC3, FKBP1A, RAD21, MAP3K7, XPO5, VPS13A, APP, APPBP2, SYNE1, FBH1, RNF10, FAM168A, RAP1B, TMPO, PTPRK, MSI2, PI4KA, MBD2, NUFIP2, TRIM59-IFT80, UTRN, ZBED11, AKAP12, OSBPL10,
RTF1, KIFAP3, SEH1L, C11orf87, GORASP2, CTNND2, MTMR3, NUP205, RIC1, ZMYM2, EIF2AK4, PLCXD3, BZW2, MYH10, RSBN1, RAB6A, ASB3, C5orf22, FBXL17, CNOT6L, BAZ2B, SYNJ1, MAP3K1, EMG1, ATXN2L,
OPA1, GNA13, TASOR, CALM2, LARP4B, S100PBP, RCAN2, EEA1, PTBP2, ZNF148, PECAM1, SMOC2, LMO7, GRM5, LIN7C, FAR1, NIPSNAP2, TSNAX, USP24, GMPS, GUF1, AGO2, COG5, ATXN10, SCYL1,
MEF2D, MAML2, SPRY3, ITCH, TMEM131, AP2B1, VLDLR, RGMB, RPS6KB1, DYNC1H1, GTF2H2, FEZ2, HTT, SEC31A, PTGFRN, NALCN, MPDZ, ITGAV, UGGT1, PITPNB, C17orf75, TTC28, CARS1, ATXN1, INO80D,
MORF4L2, ERBB4, PTPRJ, CEP104, LRRC4, TIA1, NRDC, LRFN2, RUNX1T1, PDCD4, CPEB4, MEF2C, DCLK1, DYRK1A, UBL5, SLC24A2, PLCB1, DCP1A, PROS1, MYO5A, NPAT, FGF14, MRPS18A, LEMD3, ASAP1,
CDC73, ENSG00000288725, DDOST, LTBP1, MYCBP2, ZNF609, CNTNAP2, HBS1L, BRK1, ZNF516, SLC44A1, IQCB1, ARHGAP5, ZZEF1, STK36, TCAIM, EID1, SKIL, PUS7L, HNRNPUL2, RBM12, LIPH, ZNF641, SFMBT2, ERICH3,
FBXO28, DHX36, PBK, WDR7, NEMF, RGPD6, CSE1L, ZCCHC14, CNOT3, MCM4, JAK1, PTPN14, ADPRHL1, ELMOD1, CRIM1, RBM26, SLC41A2, SPECC1L-ADORA2A, PRLR, SFT2D2, ROCK2, KIAA0753, ZNF230, NR2C2, SCAMP1,
RANBP6, SYNE2, ANKRD17, RABGEF1, PPP2R5E, ACSS3, ATXN7L3B, HNRNPL, CDH11, PIK3R1, SGTA, SUCO, TSLIG2, PPM1A, PGAP4, ILF2, LRP2, RNF216, VAMP7, VAPA, ATP6V1B2, TOX, ADGRL1, XPOT, ATAD2,
SENP7, CLIC1, ENSG00000290146, TTF2, RIF1, MAP7D2, EMP1, SLC71A2, ZFP36L2, HIF1A, SLC39A14, CSRNP1, SH3RF1, MORC3, ANKHD1-EIF4EBP3, TAF15, TMOD3, FAT1, XRN1, ADGRL3, SMARCAD1, SRCAP, ATPAF1, KRIT1, TTN,
LMTK2, MAPRE1, WIPI1, HNRNPF, CDK8, C11orf71, TAOK1, APBB2, DENND4A, AIFM1, KHDRBS3, DPYSL2, ERLIN1, LSAMP, OGA, RORB, PDZD8, EIF4E, PDIA5, HNRNPUL2-BSCL2, SPATA13, NUDT21, STX12, TIMP2, MAPK8,
ARID4B, GLS, DDX46, HSPD1, PRPF6, HSPA13, NLGN1, MCTS2, MALT1, ZNF292, TMEM33, HIPK2, CAPN7, ERBIN, HIPK1, SCD, GLB1, LGI1, ATP6V1C1, GNE, PHKG2, DPF2, CDK20, LUZP1, C19orf47,
ARID1A, SUZ12, SYNJ2, CMTR1, BAG2, FUBP1, FKBP5, UQCC2, TRPC4AP, CAMKK2, SGK1, ENSG00000285953, AGO3, ABCA2, NFAT5, GFPT1, AGAP5, ITPRID2, COL4A1, CAMTA2, HUWE1, TLCD3A, UBA6, EPRS1, TOM1L1,
OGT, FMN2, PPM1E, BAG4, PRKAR1A, ZBTB7B, ETNK1, SEC24C, PCNP, SANBR, AKR7A2, ZFP14, SLC35F5, KDM5C, SEPTIN2, NRIP1, E2F6, HABP4, RASA1, RYR2, PPP1CC, TSNAX-DISC1, AKAP1, HSPA4L, YARS1,
FBXO38, TADA2A, USP47, ZZZ3, ESRRG, ITGA7, PPP4R3B, PDE1A, KIF2A, RNF20, FAF2, CAMTA1, GATA3, CACNB4, SMARCA4, GANAB, BACE2, KCNJ6, AMD1, TBCK, OTX1, PIK3C2B, MED28, TNKS2, SLC16A6,
EXOC5, VPS29, ADRA2A, SRSF7, RNF128, KMT2C, ATL2, FZD2, PSMD10, ITPR2, PHF20, FUT9, NCDN, VPS13C, UBR1, CPSF4, NABP1, KIDINS220, SRSF5, PATZ1, BRD10, STRBP, VAT1L, TRAPPC14, PLCL1,
PHB1, PLEKHA5, GEMIN5, SLC4A7, RBM27, NAA16, EGR3, OSBPL8, DST, IPO5, ZYG11B, PCGF5, SMARCA5, ABAT, NCOA2, FILIP1, ASAH1, SLC1A1, PHAX, ZNF326, NCBP2, HNRNPUL1, POLQ, PTPRB, JUN,
ATP8A1, PCYOX1, BCLAF1, FANCI, PCBP2, COQ5, ARL6IP5, ARRDC3, SMAD4, SETD3, TRIM23, SGCB, IGSF1, ERCC3, CHD2, SPTAN1, ANK2, UBA1, SIK3, YBX1, CAPZA1, SV2A, RBM8A, KMT2D, LNPEP,
CISD1, SEC11C, FZD3, TMED10, SYT14, EDARADD, MARK3, EIF3B, PAPOLA, TFDP1, GRIA2, PHF20L1, VPS11, XRRA1, KBTBD8, SEMA6A, ZMYM1, CADM2, RC3H2, MKRN1, MTDH, AGPAT5, KMT2A, ST7L, MAPT,
VAV3, PLEKHG3, UBN2, NFKBID, TNRC6B, UGT8, PSMD2, ZBTB1, FLRT3, PPP5C, CTNNA1, VPS33A, PNRC1, CHD7, ABHD2, COL5A2, YPEL5, HP1BP3, DBF4, H1-0, LTN1, ZBTB34, SCARB2, GNPAT, DAG1,
REPS2, PSME3, OXR1, NFXL1, CCPG1, WDR11, G2E3, GEMIN6, PEG3, FGFR1OP2, TMF1, GABRG2, RFX7, LSM14B, EIF3F, GID8, MATCAP1, STK16, CAMSAP2, CCDC88C, CHD9, LAMB1, RBM27-POU4F3, AP1G1, CYCS,
WAPL, LRRK2, KAT7, ZNF638, ARX, PRKACB, DSN1, BAZ2A, MRPL27, PTGES3, VTA1, ATP8A2, ELOVL4, YME1L1, GUCY1B1, TBC1D9, NUCKS1, DCAF10, ENSG00000284461, COL6A3, CPE, ZNF281, TNRC6C, UBE2O, ENSG00000289027,
JAKMIP2, CDIPT, PEX3, MDN1, TOP2A, SLC12A2, PRKAA2, RXRG, ATM, GATAD2A, FNIP1, INPP5F, MSL2, TUBA1B, PLXND1, SDC4, SNX19, RSBN1L, VAMP3

Targets supported by HITS-CLIP, Microarrays (5):
- HMG20A (high mobility group 20A)
- PARN (poly(A)-specific ribonuclease)
- RETREG2 (reticulophagy regulator family member 2)
- TMEM243 (transmembrane protein 243)
- YTHDF1 (YTH N6-methyladenosine RNA binding protein F1)

Targets supported by HITS-CLIP, Microarrays, PAR-CLIP (3):
- ARPP19 (cAMP regulated phosphoprotein 19)
- IMMP1L (inner mitochondrial membrane peptidase subunit 1)
- MYH9 (myosin heavy chain 9)

Targets supported by HITS-CLIP, PAR-CLIP (22):
- ADAR (adenosine deaminase RNA specific)
- AFF4 (ALF transcription elongation factor 4)
- AKAP9 (A-kinase anchoring protein 9)
- ATP6V1A (ATPase H+ transporting V1 subunit A)
- BLTP1 (bridge-like lipid transfer protein family member 1)
- CCNT2 (cyclin T2)
- CDC6 (cell division cycle 6)
- ECHS1 (enoyl-CoA hydratase, short chain 1)
- ENO1 (enolase 1)
- HNRNPAB (heterogeneous nuclear ribonucleoprotein A/B)
- KANSL1 (KAT8 regulatory NSL complex subunit 1)
- MED13 (mediator complex subunit 13)
- NRAS (NRAS proto-oncogene, GTPase)
- PUM2 (pumilio RNA binding family member 2)
- RANBP2 (RAN binding protein 2)
- RPRD2 (regulation of nuclear pre-mRNA domain containing 2)
- SCAF4 (SR-related CTD associated factor 4)
- SGPP1 (sphingosine-1-phosphate phosphatase 1)
- SLC25A3 (solute carrier family 25 member 3)
- SMNDC1 (survival motor neuron domain containing 1)
- SPTBN1 (spectrin beta, non-erythrocytic 1)
- TOMM70 (translocase of outer mitochondrial membrane 70)

Targets supported by HITS-CLIP, qCLASH (3):
- CALM1 (calmodulin 1)
- PKD1 (polycystin 1, transient receptor potential channel interacting)
- RPS6KA3 (ribosomal protein S6 kinase A3)

Targets supported by Luciferase Reporter Assay (1):
- SNX1 (sorting nexin 1)

Targets supported by Microarrays (44):
ASTE1 ATP2B1 BLOC1S6 C2CD5 C6orf120 CENPE CLIC3 COL16A1 COMMD2 CORO1A DDHD2 DSPP DUS2 EFCAB7 EMC8 FNIP2 GPAT3 GSKIP HDGF HPS5 ISCA2 KBTBD11 LMNB2 MAGEH1 MMGT1
MPST NMU OAZ2 OSCP1 PRCC RAI14 SLC16A14 SMCO4 SOWAHA SUMF1 SVIP TMEM68 TOMM34 UCN UQCC6 VPS37B WDR83OS ZNF205 ZNF614

Targets supported by PAR-CLIP (62):
AGO1 ASXL1 CCDC71L CD74 CEP78 CNOT4 CNOT6 DERL1 DGCR2 ECE1 ERRFI1 FOXRED2 G3BP1 GBE1 GNAI2 GRSF1 GTF2B GTPBP4 HNRNPA0 IGF2BP2 KDM6A KIAA0232 KIF13A KPNA2 LCMT1
MAP2K2 MED8 NECAP1 NFIC PCDHA9 PEX13 PRKCE PSD2 PTPRA RAB11FIP4 RASIP1 RBBP4 RBFOX2 RPL15 RPL28 SASH1 SENP5 SERP1 SLC35B1 SPHKAP TBC1D14 TENT4B TMEM11 TMEM167B TOGARAM1
TOR1B TRIM71 TRMT5 TSLIG3A TUBGCP3 UBE2G1 UXS1 VPS37C XPR1 ZNF367 ZNF618 ZNF768

Targets supported by qCLASH (21):
- CNIH1 (cornichon family member 1)
- COXFA4 (cytochrome c oxidase associated subunit FA4)
- DVL3 (dishevelled segment polarity protein 3)
- EIF2AK1 (eukaryotic translation initiation factor 2 alpha kinase 1)
- EPG5 (ectopic P-granules 5 autophagy tethering factor)
- GATAD1 (GATA zinc finger domain containing 1)
- GGCT (gamma-glutamylcyclotransferase)
- HAPSTR2 (HUWE1 associated protein modifying stress responses 2)
- HSP90AA1 (heat shock protein 90 alpha family class A member 1)
- MT-CO1 (mitochondrially encoded cytochrome c oxidase I)
- MT-ND1 (mitochondrially encoded NADH dehydrogenase 1)
- MT-ND2 (mitochondrially encoded NADH dehydrogenase 2)
- NCBP3 (nuclear cap binding subunit 3)
- NFE2L3 (NFE2 like bZIP transcription factor 3)
- PIP5K1A (phosphatidylinositol-4-phosphate 5-kinase type 1 alpha)
- PTPN23 (protein tyrosine phosphatase non-receptor type 23)
- RCN1 (reticulocalbin 1)
- RPL11 (ribosomal protein L11)
- TRMT13 (tRNA methyltransferase 13)
- TSPAN17 (tetraspanin 17)
- ZFP36 (ZFP36 zinc finger CCCH-type)
